Gene list: dorsal peduncular cortex, periventricular part
Species: Mus musculus (genes given as human orthologs)
Database: Harmonizome dataset Allen Brain Atlas Adult Mouse Brain Tissue Gene Expression Profiles
Set type: tissue
Association: gene-tissue associations by differential expression of gene across tissues
Measurement: gene expression by in situ hybridization

High expression (766):
BUB1B, RACK1, PCNA, CCND2, H2AC4, DRAXIN, ANKRD45, TMEM131L, THBS4, SIX5, GPBP1L1, TPX2, C8orf58, CXCL12, MESP1, ZNF839, ARHGEF39, EZH2, RAI14, LMNB1, WDCP, NASP, KPNA2, ARX, SLA,
CTSG, ALDH1B1, WNT16, GPRC5A, NCAPG2, SDK2, STYXL2, NCOA3, SSBP3, AQP8, PPP1R14B, TRIM40, SLC49A4, BICRA, TEDC1, CCN2, LOC100506944, SLC15A4, CENPE, RAB23, DAPP1, RNASEL, PIANP, H2AC25, SOX5,
NMRK2, KIF20A, TARBP2, GRIK3, ST3GAL1, CEP68, USF1, RPS19BP1, COX19, NFIB, CLEC5A, JPT1, IMP4, PTGER3, AKR1C3, CALHM4, MCM2, ZKSCAN1, TCF3, NUDT16, TNFRSF19, NTAQ1, POLD1, LRP4, STARD5,
ATRIP, GBP3, IL31RA, RRM2, SNCA, PHF13, PAMR1, NAB1, CEMIP2, TP53, LACTB, ZFR, SLC26A3, DENND1A, CTC1, EID1, MYO3A, GJB4, CFD, KRT15, ALCAM, STK10, ADAM10, ST6GAL2, TP53INP1,
PRC1, NEDD9, PIK3CB, PPID, SEMA4B, PFDN4, LOC646862, DLX2, SEC24D, MCM7, MCM6, ACBD4, AAMP, TOP2A, ZMYND19, GAL3ST2, TRMT61A, BAK1, MORN4, UTP14C, IFT140, SERPINE2, RBM12B, RPS2, ZWILCH,
RNF186, PCGF3, IL4I1, CKAP2, ENTPD8, KCNJ6, PTGS1, GREM2, UAP1, USF2, TYSND1, AGTRAP, GRIP1, DLGAP5, TACC3, OR1B1, DDX6, CLEC4A, LTO1, SOX4, DCUN1D3, GNG12, CLU, PCSK5, NCOA5,
CSE1L, GPM6A, STMN1, FLNA, EGFR, MCM3, TBX2, SERTAD2, EIF4A1, FIGLA, SLC30A10, CSN3, CLHC1, USP35, MAF1, POU3F4, RRM1, IST1, GPC2, HES1, CCNA2, GPR156, SGIP1, MMP7, PIWIL2,
FUT9, ARHGAP25, TRIM21, CDH2, CDCA3, DCAF13, ASPM, MAN2B1, DNMT1, ASF1A, THRA, AKNA, SMC4, TMEM69, KCTD20, CXCR4, PCDHA12, DNAAF9, DCX, CDK4, SCP2D1, VPS51, SF3B2, TCP1, MTX2,
SMYD3, E2F5, SLC25A29, CTDSP1, RPL5, GAREM1, NCKAP1, CCDC171, SP8, CDC25C, ARID3B, NAGLU, FBXL18, BBS1, ME3, CDC27, C18ORF21, MGA, SERPINA12, GPR22, TNFRSF13C, SYT7, CDH13, WDHD1, USP37,
MXD3, COL6A1, HIVEP1, ZDHHC17, MED11, HAO2, LDLRAD3, GPR15, SCRT2, CNTROB, ELL3, C1QTNF3, ERI1, VPS53, TMED1, GPR20, NTPCR, MMP17, SEPTIN12, STOX1, TMTC2, SH2D6, ACOT1, FBXL2, SAPCD2,
TSGA10, NUDT22, YPEL1, MMS22L, UBALD2, SULF2, ZNF800, AMBP, RCVRN, C2orf81, ANKAR, KAT6A, SRARP, SP2, PTPN21, CCN3, IGF1R, HS3ST2, NFIX, GRK3, ADCK5, SMARCA1, SLC26A1, OC90, SHLD1,
ICOS, MAD2L1, PPIL1, CDK13, PRRT3, GTF3C1, TROAP, RNF183, ETS2, IVNS1ABP, GPR65, PLEK, TBC1D8, GPR3, LINS1, ERN1, LDHC, PODNL1, MBTPS2, TMEM132A, RNPEP, LARGE2, HNRNPAB, DOCK4, TOP2B,
UBE2K, GADD45G, CFDP1, FOXM1, PGAM5, OCEL1, GTSF1L, BRF2, PTPRS, KREMEN1, IBTK, NAT10, PRSS35, TNFRSF14, NT5DC1, DENND4A, DRG1, SLC30A5, TAS2R31, HAT1, CHMP6, MKI67, PNRC2, ZBED5, PPT1,
KHSRP, SLC35F4, FBXW4, EPN2, METTL2A, TBR1, RPL15, KDM3A, FAM91A1, WDR12, AFG2A, SEPHS1, CNGB3, GRM3, SURF4, SLC41A1, CEP89, SOX11, SPEM2, DCHS1, PFKP, GTPBP4, GPR176, GCC1, ACVR2B,
ATP6AP2, GATC, TBC1D14, CNOT6, KLHL10, PKP4, MYEF2, RIPK1, GTF2H3, DKK1, KCNMB4, SBF2, ARMC8, RIMS4, PLEKHA2, KNL1, ARMH1, PXK, PSME4, RAPGEFL1, INTS14, NEUROG2, B3GALT2, ARHGEF11, LRCH4,
MORC4, GNPDA2, CYP17A1, RPP40, SLC1A2, CEP192, SERAC1, SYT5, MFSD1, BCORL1, PDIA2, CDH11, LGALS12, SV2A, FPR2, NOTCH2, TMEM240, PEX7, HMGN1, CRISP2, TFPI2, TLE4, ELK4, PLXNA2, RWDD2A,
PTPN1, TMEM40, CPE, C1orf52, CST6, COG3, SHCBP1, RAD54B, PLA2G6, DSCAML1, CDON, ZBTB33, LYZL4, MDGA2, LRP2, TAF15, OGFRL1, MKRN2OS, DCUN1D5, FAM3C, ISG20L2, BRD1, STXBP2, FBXO48, TMEM175,
SRSF3, NFYA, GPR6, WDR72, PCDHA9, UCHL3, PENK, TMOD1, NIPAL3, NAAA, PDE1A, ACTG2, COL12A1, UNC79, GZF1, ABCB10, HNRNPH3, KRT28, CLVS1, GRK6, CERCAM, SMURF2, TJAP1, SLCO1A2, UBQLN3,
CNIH4, CACFD1, NR2E1, RARRES2, PRRC2C, CLDN18, SERINC1, PRIM1, CIMAP1C, MMP14, U2SURP, SCN4B, HSPA1L, SMAD4, AK7, C17orf58, PLA2G4F, HDGFL3, SEPTIN7, TTC38, DXO, FBXO47, BMP2, PHIP, TOX,
CCL5, KCNIP3, TMEM139, CRYBG3, NAGS, DNTT, TMPO, CHST10, PHF3, TTYH3, CDKL3, CDCA2, CTDSP2, HNRNPU, SMARCAD1, WDR19, DEDD, ELP5, GSTM5, SYF2, SLC12A1, ROCK2, UGGT2, IMMP2L, DUSP4,
MAP1B, KCNG1, KIAA1217, NDUFC2, PMPCA, INPPL1, STX7, IFIT1, CDCP1, CSNK1G1, RNF103, UNC13D, FBXL5, LDB1, CTTNBP2NL, PTPRU, FCGR1A, TAS2R13, NARS2, TRANK1, DBI, ARHGEF7, TMEM74, CCDC187, ACTG1,
PSMD2, SLC25A42, CRYM, PKN1, PIK3IP1, GBGT1, ADAMTS18, USP34, TMED7, ST3GAL5, GUCY1B1, ZNF729, RINL, STK26, TMEM126A, LBR, VAMP2, PDAP1, HYAL4, RIOX1, SH3RF1, PNPLA5, LRP12, C11orf96, GLDC,
AKAP14, COX15, REXO2, OSR2, PRG3, FXYD7, MMP21, KIF15, SGTB, SLC35F1, QRICH1, NFE2L3, EVI5, CHAC1, ACTL6A, MCTP1, CHMP1B, ELF2, BEX1, KIDINS220, BMP3, LOC102288414, TMEM63C, NLRP3, CKAP2L,
CPLX3, ATP1B4, SERPINB2, TCEANC, SYT1, ULK3, SMC2, TAF9, AP2S1, ZMYND11, SEMA6C, CPSF1, MS4A1, COMMD4, PHF24, TEX22, OSBPL11, WIPF2, ZSWIM6, CCDC185, ZNF496, PTK7, DSG2, HNRNPH1, FANCD2,
PLK4, PCDHA13, CHRNA2, RASD2, DYNLL1, PSMA8, SIGIRR, RTTN, MSL3, CFP, SLC9B1, PNMA2, ZEB2, NEIL1, TOMM40, OR10A2, RASGEF1A, IGSF21, MLLT11, CHRNA5, MYL4, GPRIN3, GPR50, FAM162B, SCN3A,
THSD7B, RPL22, CCNC, TIAM2, MFGE8, EPHB6, CXADR, LMOD3, VOPP1, SNX13, NDST3, MED10, MMP16, ARPC1A, PDGFC, GLMN, NXPH2, VN1R4, NTRK2, PLPPR5, PLK2, CDHR5, PNN, C1QTNF6, BTBD7,
SMC6, RARB, RASAL1, ZMYM2, PEX26, PCDHA10, ITPK1, WASF3, FMN2, CALHM5, GSG1L, CPD, NALF1, YRDC, FAM110B, PTPRN2, ANKRD17, PTP4A1, CIPC, PLA2G1B, AIPL1, USP50, ATAT1, TAS2R10, CYRIA,
FAR1, NSG2, ZNF384, UNC45B, ME1, NOS3, RTF2, HPCAL4, CLEC1B, LYPD1, TOMM70, PRPF4, CACNA1D, PROM1, RHOBTB3, DPYSL3, ARHGAP44, UNC93A, SSTR4, PIK3C2A, TSPAN32, EPHX2, MAGEB18, GUF1, HFM1,
RGS2, TRPC4, SLC10A1, MGAT4C, AGBL3, PCDHA11, TMEM273, TAS1R2, NDFIP1, RBM15, FXYD5, SMARCD1, XPC, PCDHA5, ALG10, FGF14, GTPBP2, SLC13A2, LGR6, GNAL, ZNF799, KIAA0753, NCK2, L3HYPDH, BLOC1S3,
GRK5, H1-0, CDK5RAP3, TNIP3, ACOT13, ZNF385B, GLRA2, JUP, PHF8, MPP7, PJVK, KIF4A, ANO2, CSNK1A1, LANCL2, OR4N5, TFAP2E, STK25, WDR4, AP3M2, NSUN3, AP1M2, CCAR1, CA11, ECEL1,
C1QTNF2, RTKN2, TBC1D12, OR1Q1, DLC1, LSP1, N4BP3, VSIG2, KRTCAP3, MGME1, KLHL21, PNRC1, TAFA2, ABCA12, GNB3, CEP112

Low expression (738):
HGSNAT, TM4SF4, GOLT1A, RNASE6, UGT2B7, PKLR, TAT, PLCE1, ERBB2, UBE2F, SPICE1, OVCH2, GRXCR1, RSRC1, BRAT1, PSMB3, YARS1, SLCO4A1, KRT16, PFDN2, FOXH1, ACKR4, CLRN1, G6PC1, NUDT5,
IZUMO3, ACADVL, IKBKB, VAMP8, CCL19, FCER1A, CLTA, SCFD2, EDA2R, PLAC1, LYRM1, DTNBP1, SACK1H, SLC41A3, ANGPT2, OR52J3, NLRP5, LIPI, GZMK, TMEM184C, GBP7, DCUN1D1, CNOT4, CASTOR2, MRPS2,
DIABLO, CARD9, MID1IP1, TTC24, FSTL3, TTC34, LIM2, PIGT, CAVIN2, WFDC1, NEMP1, PRR5, UBA3, AIFM1, TCIM, MBNL3, IFNG, POLE3, MEAF6, DGCR2, CCDC127, CITED1, PNPLA7, TGM6, CD8B,
MEOX1, SLC27A2, NDRG3, TTLL7, TSTD1, PTGIR, MOB2, ZNF175, ARHGAP30, RILP, KATNA1, RPP14, C1orf116, DUS1L, CYTL1, SEC11C, PPCS, SDR42E1, VPS26C, GCK, CRYBG1, COL22A1, CSAD, KCNE2, EPO,
SAMD15, KANK2, ASAH1, MEDAG, SYT8, SELENOO, MPL, RAB5IF, HDAC10, ACSS3, LIPN, EMB, JADE1, CD36, BPHL, SLC7A10, MLXIPL, PIGZ, MPO, MARCHF2, RABEP2, CSRNP1, UBL4B, SH2B2, HELB,
GAL3ST4, TSPAN9, TSGA10IP, CCKAR, PLSCR3, FGFR4, FAM162A, AFP, ALS2, FAT1, SDSL, DAZ2, TPD52L2, KRT34, TRAPPC3, DPH6, TMEM145, TMPRSS11D, HNF1B, NRG3, MTA3, SIRT5, RSPO4, GNAT3, AARS1,
GADD45GIP1, ADGRG3, NR1I3, NFKBIE, SPG7, GLIS3, SNRK, CBR1, TCEAL9, PGCKA1, TMEM147, TMEM97, EFHD2, SOAT2, PLCB2, LASP1, VAMP1, HOXB2, STAT1, SEC16A, ADCYAP1, PIRT, ECI1, OPTN, WDR86,
C1R, MGAT2, IPMK, NUDT12, TMT1B, POLL, ADCY10, PALM2AKAP2, GTF2A1L, LCAT, KICS2, APBB1, CCDC68, RAB17, PPP1R14D, CSRP3, SPRY1, GPATCH2, MRPL47, TMEM106C, NSDHL, IRX4, ADH7, IGFALS, ODF2,
TRAM1L1, RHBDF2, WDR46, HES7, FBXO44, FGF1, ABHD11, RAB4B, SLC23A2, MPZ, PPAT, ADM, WDR55, BMP5, FHDC1, CADPS, GDAP1L1, STBD1, ARRDC1, TAS2R1, SIGLEC9, SRMS, HPS6, OPA3, EML6,
PAM16, SMPDL3B, ANKRD29, PRR32, FAM178B, C2orf68, E2F2, NAA15, UBE2E1, LPAR3, IRX1, SLC41A2, STOML2, SLCO5A1, AASDH, TRMT2B, FSD2, ACER2, SLC52A2, ASGR1, COX4I1, PRKD1, APOA4, DMRTB1, MOGAT2,
CREB3L3, FRRS1, ZNF358, ERCC3, HS6ST1, UBIAD1, NDUFB3, GAS2, DDRGK1, ZBTB7C, SPAG1, PTAFR, FGL2, DEPTOR, IL6ST, DPH7, RNF213, PPARG, MROH1, DCDC2, EPHX1, RASSF8, TRAF2, SLC5A9, ARTN,
TCERG1, GPC6, EPHB4, CANT1, SSUH2, GADD45A, CPLANE1, EIF2S3, PTGIS, MTF1, FMN1, CCNO, GIMAP6, CLTB, EARS2, ZNF780A, HSPB6, OTUD7B, ADPGK, FLII, SLC29A1, CNBD2, TMX4, OTOG, ATP13A4,
TIMM8A, NSRP1, ATG3, TRMO, IL6R, ACAP1, SCN11A, MED31, SLC25A46, IMPA2, ETFA, ACBD7, G6PC2, MCAT, ACTL9, KDM8, WDSUB1, NAGPA, TSEN2, PTRH1, GBP4, RNF115, JSRP1, TPD52L3, APLNR,
CLDND2, TIGD5, DPYD, EPHX3, PRKAA2, HIPK4, TLCD4, ARRDC2, CCDC92, CAB39, CCDC63, CFAP52, RALGAPA1, BMP6, MOS, HMG20B, CCDC22, DCPH1, HNRNPA2B1, FZD9, PTPRCAP, SPEF2, INTS9, FRG1, ATP6V1B2,
MUC5B, CMAS, ABCB4, EDF1, ATL3, HIBCH, PPP2R5B, NUP42, GPLD1, TOM1L2, PDHA1, RRP36, PCDHB11, STC1, PLA2G5, PSKH1, CYP4F2, HERC6, MYORG, PLA2R1, CCDC13, SINHCAF, BTBD2, ANTXR1, IRF9,
FBN1, RNF185, TTC33, PGD, CCDC8, THUMPD2, NLRP2, CFAP57, LNPK, FBXL8, NOTCH4, ABRAXAS2, PRELID2, COMMD5, FCRL1, UGT1A3, OAS1, C5orf52, DES, TIMM22, PHOSPHO2, SBSN, HLCS, MAP7D3, DNAJC27,
IL1R1, PFN3, SLC34A2, SLAMF9, SDF4, ZNF559-ZNF177, H2BC7, PARP16, IRAK1, SLC38A1, GPR151, INPP1, CCR9, MRPS18B, SLC26A2, PGAP6, YIPF6, G0S2, CFAP251, TRRAP, PNPLA2, EFL1, COL1A2, NOL3, GLRX3,
NUAK2, CYSLTR1, SCEL, ROMO1, TKFC, LSMEM1, UVRAG, TMEM14C, SESN2, RGS9BP, PIGH, SYCN, ZSWIM8, A4GNT, BIRC7, TIMM17B, VARS2, MBLAC2, SYVN1, TARM1, GRSF1, HAPLN4, RBM15B, DPPA4, FASLG,
LRRC75B, AGMAT, REEP4, DMC1, RASIP1, GEMIN7, VILL, SLC3A1, LOC101928761, BLMH, RPS6KA6, ARHGAP24, CFAP74, USH1C, ZDHHC20, MAST1, XK, PLEKHA8, TMEM38A, LPAR5, PSMD4, DNAJC1, UEVLD, GKN2, PCMTD1,
AMPD2, NAXE, SAMM50, PHKB, KMT5C, RAB27A, HECTD2, OLIG2, RAB9B, PIPOX, MYBPC2, PLG, DNAJC21, SLC16A6, MRGPRF, FNDC10, SLC10A3, EXTL2, EMILIN2, CKAP5, CFI, NUDT9, NPBWR1, TMEM160, NEK3,
ATG2A, SLC28A2, CYTH4, LEMD2, DQX1, VAPB, DACH1, NLRP12, MCRIP2, HOXA5, SNRNP25, BFAR, ADGRL2, RBM38, APAF1, CASTOR1, ZKSCAN2, FBLN1, NUDT17, TBC1D32, FERMT3, CCT3, CIAO3, RHOC, M6PR,
SLC39A14, BCCIP, SLC13A3, RIPPLY2, IDNK, AKAP10, OR2B11, SLC4A2, CBY3, SCX, CTSW, RTP4, COLGALT2, LIAS, SLC7A6OS, MAPKAPK2, WNT1, SLC9D1, CFAP206, SMC1B, UCP3, BNIP3, RCBTB1, UNCX, COMMD9,
CLDN22, HAS3, ADRA2C, TICAM2, SOX21, PNPLA3, HES6, STAT4, SPA17, SNX9, EGFL8, MYPN, IKZF2, MEPE, ATMIN, FNDC3A, CUBN, HADHA, MLEC, LRRN4, KRT222, MTBP, CXCL16, HCN2, ICE2,
MBOAT1, RBP2, KIRREL1, HEPACAM2, ANKRD33, PAK1, SPTA1, PYGO2, CDYL, GRAP2, MAPRE3, AP5Z1, SLC38A7, MYL2, LRRCC1, RCAN3, LPIN1, AWAT2, PIGW, SLC39A8, PRR29, EPHB2, SMCR8, PMM1, FAU,
AP4E1, TRIM26, SPRR3, NLRC3, CYCS, AP1M1, CAVIN1, ZNHIT6, SYNRG, BCL7B, HR, VWA1, LRRN4CL, ITPKB, SKIC8, STOML3, HSPB1, LRRC8B, EPHA1, BTBD9, SMG6, TRIM29, PAQR7, FAM199X, DCXR,
DEXI, CMTM3, DPF2, SLC25A20, YWHAZ, FMOD, CABLES1, SIGMAR1, AP1S2, HHIPL2, YIF1A, TMEM205, GPN1, TOR1AIP1, MMAA, TVP23A, PI4K2A, SUN1, AOX1, TMEM98, AIRE, GNAZ, VPS18, TXNRD3, IFIT2,
SLC26A8, PSMF1, MAP3K13, KCNJ8, TGS1, DUS4L, DCAF17, NLRX1, POGLUT1, TRAF3IP3, YWHAH, NFX1, TLCD3B, MFAP1, C1RL, CIAPIN1, GCA, SSB, SHISAL2B, FBXO21, FOXB1, ADAMTS14, PLA2G2D, AJUBA, LRRC49,
NEU2, AOAH, GREB1, NKAPL, FLT3, FH, MTHFS, TUBAL3, SYT13, PRPF8, E2F6, QPRT, POMC, GGT6, UPP1, MEP1A, PILRB, TNK1, CRISP1, TMEM154, RAF1, C2CD3, ATP6V1B1, TSLIG1, PCTP,
TSLIG3C, TMEM45A, ZYG11A, GPR171, UBE2R2, LAT2, MTOR, ZCWPW1, IL2RB, CCT5, ABAT, PRSS58, CPLX4, STARD9, AMACR, DHRS11, CIB3, GALNT17, SGCG, GPR85, PBLD, VTI1A, EIF4G3, GJB6, ZFAND4,
PPM1J, NCAM2, RXFP4, SPARCL1, ADSS1, NOL12, KIF22, FOXD2, SCUBE2, CD34, RUFY1, ABCF1, FAM168B
